Organism: Homo sapiens
Source: Gene Ontology annotations
Aspect: molecular function
Evidence codes: IDA direct assay; ISS sequence or structural similarity

Genes annotated directly (2):
- DUSP3 (dual specificity phosphatase 3): enables, ISS (has input EGFR; occurs in embryonic fibroblast; part of cellular response to epidermal growth factor stimulus) PMID:28759036
- HYAL2 (hyaluronidase 2): enables, IDA (occurs in bronchial epithelial cell) PMID:12676986

GO term: receptor signaling protein tyrosine kinase inhibitor activity
Stops, prevents or reduces the activity of a receptor signaling protein tyrosine kinase.
Identifier: GO:0030294
Synonyms: receptor signalling protein tyrosine kinase inhibitor activity
Parent terms: is a protein tyrosine kinase inhibitor activity
